stress-induced premature senescence
Homo sapiens, miEAA, miRPathDB GO Biological process mature

microRNAs (17):
hsa-miR-128-3p, hsa-miR-27a-3p, hsa-miR-200a-3p, hsa-miR-10b-5p, hsa-miR-22-3p, hsa-miR-106a-5p, hsa-miR-155-3p, hsa-miR-494-3p, hsa-miR-125a-5p, hsa-miR-181a-5p, hsa-miR-491-5p, hsa-miR-663a, hsa-miR-200c-3p, hsa-miR-1207-5p, hsa-miR-4763-3p, hsa-miR-505-5p, hsa-miR-17-5p
